Organism: Homo sapiens
Source: ChEA3 tissue library, other lower GI
Content: genes co-expressed with the factor in samples of this tissue

Co-expressed genes (300):
RP11-338L22.3 MORF4L2P1 CDRT15P10 MTCYBP12 ASB5 RP11-483E23.4 LRRC3C DUSP13B GNG10P1 ABHD17AP9 CACNG1 RP11-348M3.2 RPL23AP41 MYL1 RP11-196D18.2 TRDN ACTA1 RP5-865E18.2 ACTN2 SAGE3P ARHGAP36 MYH3 KLHL41 PGDP1 MYH8
VGLL2 TNNT3 CYP11B2 TNNI2 CICP1 VEZF1P1 RP11-692E14.1 NR5A1 MTND2P24 RP11-169I9.2 SLN RP11-404E12.1 SPRR2E IVL LYPLA2P2 CNGA2 CYP11B1 PRR32 HNRNPRP2 CHRND MYMK GEMIN8P4 CKM RP11-156G14.6 SFTPC
USP17L23 GSG1L2 SSTR1 TRAJ32 MYF5 PPP1R26P4 RP11-260A9.1 REXO1L6P RP11-528M18.3 RP11-564C4.4 MTND6P16 FRG2IP OR56B3P LL22NC03-123E1.5 TBC1D3G PHB1P18 RP11-494O16.3 SALL4P1 RP11-747H12.1 HTR6 RP11-707M1.7 KRT78 OR5M3 OR52E4 PTCD2P1
WI2-2373I1.1 SPEM1 SLC35G3 MTCO3P10 MSGN1 PAX7 MYL4 CTD-2139B15.1 RP11-331F4.1 LHB ATG3P1 OR3A1 OR10H5 MYBPH BPIFA1 RP11-74M13.3 SERBP1P4 MTND4P21 CH17-472G23.1 RP11-3K16.1 CTC-571O20.1 SNRPCP17 RP5-965K10.3 MYF6 MTND3P19
GEMIN2P2 CYP4F36P CRCT1 CTD-2319I12.3 MTND1P27 NKX2-1 RP11-434C1.5 MYL11 DEFA11P CYP4F9P SFTPA1 RPL31P3 MYBPC1 CH507-42P11.2 RPS23P8 SLURP1 CAV3 ATP6V1G1P3 CHEK2P5 DUX4L35 RP6-99M1.1 PYDC2 RP11-745H7.1 MTND6P19 RP11-1281K21.10
SPRR3 MTCYBP18 DBX1 CTD-2014B16.1 RP13-279N23.2 MTND5P29 MTCO3P27 PLA2G2E RP11-74B21.1 MAMLD1 KLHL40 AL139333.1 AC026954.6 IRGC OPALIN RP11-336A10.7 CTD-2228K2.2 SFTPA2 CICP8 HMGB1P15 TGM6 ZDHHC20P2 HMGB3P11 NPM1P42 ACTC1
POLR2KP2 RP1-63P18.2 RP1-15D7.1 TNNC2 RP11-666A20.3 PRDM12 MTND4LP1 RP11-480G7.3 MTND2P28 H4C10P DUSP29 CRNN RP11-621H8.1 RP1-81D8.4 MTND1P20 CH17-13I23.2 SPRR2A MTCO1P46 LRRC30 NEB RP11-404K5.2 SFTPB MROH6 RP3-477M7.6 PHB1P11
TMSB10P1 RP11-646I19.1 CA3 ABHD17AP8 AC016727.3 GARIN3P1 MTND1P7 PRR20FP RP1-281E18.1 RP1-56K13.6 RP11-292I17.1 RP11-408E5.4 RP11-485B17.9 RP11-488I4.2 RP11-492C2.1 RP11-656A10.1 RPL7AP13 RPS27AP14 RPS28P8 TSPY6P GAPDHP53 ELL2P3 MTND4P6 NDUFB2P1 VENTXP2
RP11-528A4.3 NEU2 GRXCR1 MTND4P18 OR7A10 RP11-160C18.5 OR11H5P KRTAP4-7 KIF18BP1 TPMTP3 GAPDHP19 RP11-644F5.15 RP11-927P21.4 RP11-140K17.2 MAGOH3P MARK2P11 MTND2P13 HCN2 AC011225.1 MUC12 RP1-249H1.3 SFTPA3P LL22NC03-22A12.12 UBE2WP1 AQP12B
KRTAP6-1 MRPL35P1 DNAJC19P4 MTND5P31 ADRA1D SPRR1B KRT8P6 MTCO1P7 SST AC018696.1 SERPINA12 MYH7 AP006294.2 TUBB8P3 RP11-149F8.4 RCN3 CRIP1P4 RAET1M RP11-510M2.8 MTCO1P49 AC125238.2 RP11-953B20.2 RP11-313I2.7 CDRT15P14 RP11-20D14.4
AKR1B1P7 RP1-72A23.3 RP11-374M1.7 RP11-1084J3.1 MRPL9P1 MAGEC3 LL22NC03-22A12.9 AC092646.1 ZIC3 RP11-146F11.2 CDK2AP2P2 OR8Q1P MTCO1P45 MTCO3P24 LPA RP11-179H18.8 SPATA31E2P CTD-2345M20.2 C11orf86 AC136616.1 RPS23P2 EEF1A2 PRKCA RP11-95P2.4 APOBEC2
TMCC1P1 SPRR2D LTK LINC00266-2P LRIT1 Z69890.1 RP11-104D21.2 RP11-293F5.8 CHRNG KRT8P29 CTC-535M15.1 SERPINB13 SSUH2 SH3D19 AC004057.1 LSM3P5 XIRP1 RP11-263C16.2 ATP5PFP1 RNF182 RP11-43P8.2 NTF4 SLC9A3P2 IGKV1D-22 KRT8P25

Transcription factor: MYOD1 (myogenic differentiation 1)
